GeneRIF Biological Term Annotations
Organism: Homo sapiens
Source: Harmonizome
Statements describing functions of genes distilled from biomedical publications

## lymphoepithelial
Genes: KLK1, KLK14, KLK5, KLK6, PECAM1, SPN

## spf45
Genes: ESR2, FAS, RAD51, RBM17

## pbaf
Genes: PHF10, SMARCA4

## cobalamins
Genes: MMACHC, MTR

## setd1a
SET domain containing 1A. The protein encoded by this gene is a component of a histone methyltransferase (HMT) complex that produces mono-, di-, and trimethylated histone H3 at Lys4. The protein contains SET domains, a RNA recognition motif domain and is a member of the class V-like SAM-binding methyltransferase superfamily. [provided by RefSeq, Jan 2015] (NCBI Entrez Gene Database, 9739)
Genes: CXXC1, DNMT1, SETD1A

## mh1
Genes: NLK, SMAD4, SMAD5

## bloodpromoting
Genes: BAX, BCL2, ITGAM, LTBR

## st1926
Genes: H2AZ1, PRKACA

## six5
SIX homeobox 5. The protein encoded by this gene is a homeodomain-containing transcription factor that appears to function in the regulation of organogenesis. This gene is located downstream of the dystrophia myotonica-protein kinase gene. Mutations in this gene are a cause of branchiootorenal syndrome type 2. [provided by RefSeq, Jul 2009] (NCBI Entrez Gene Database, 147912)
Genes: EYA1, SIX1, SIX5

## cdp
A pyrimidine ribonucleoside 5'-diphosphate having cytosine as the nucleobase. (Chemical Entities of Biological Interest Ontology, CHEBI_17239)
Genes: CUX1, CYBB, IGF1, NFKB1, NPY

## p89
Genes: CDKN1B, ERCC3, MYC, PUF60, SF3B1

## t609
Genes: BUB1, PLK1

## iloperidone
Genes: CNTF, HTR2C, KCNH2

## ulk
Genes: ATG101, ATG13, GABARAPL2, ULK3, ULK4

## stilbene
Genes: BAX, ITGAV, ITGB3

## bms
Genes: BMP2, ERBB2, MMP12

## fam
Genes: CDH1, CTNNB1, USP9X

## ssgo1
Genes: PLK1, SGO1

## colo205
Genes: COPS5, STAT3

## sto609
Genes: CAMKK2, PRKAA2

## rcas1
Genes: AKT3, EBAG9, LNPEP, MRE11, NASP, VTCN1

## p249s
Genes: TLR1, TLR2, TLR6

## e3e4
Genes: APOE, NEFL

## p258
Genes: DKK3, LRP5, LRP6

## t353
Genes: CBS, MTHFR

## immunoosseous
Genes: RMRP, SMARCAL1

## peristalsis
A wavelike sequence of involuntary muscular contraction and relaxation that passes along a tubelike structure, such as the intestine, impelling the contents onwards. (Gene Ontology, GO_0030432)
Genes: CALD1, NPY, NTS, UCHL1

## transformations
Genes: CDH1, MMP9, NRG1, SRC, TAPT1

## gabaareceptor
Genes: DMD, GABRG2

## normogonadotropic
Genes: AMH, FSHR

